regulation of DNA-templated transcription elongation
Candida tropicalis MYA-3404, Gene Ontology annotations

Any process that modulates the frequency, rate or extent of transcription elongation, the extension of an RNA molecule after transcription initiation and promoter clearance by the addition of ribonucleotides catalyzed by a DNA-dependent RNA polymerase.

Identifier: GO:0032784
Synonyms: regulation of DNA-dependent transcription, elongation; regulation of DNA-templated transcription, elongation; regulation of transcription elongation, DNA-dependent
Parent terms: is a regulation of DNA-templated transcription
Regulates: regulates DNA-templated transcription elongation
Child terms with annotated genes: positive regulation of DNA-templated transcription, elongation (1)
Aspect: biological process
Evidence codes: IEA electronic annotation

Genes annotated directly: acts upstream of or within, IEA (4):
- SPT6 (chromatin-remodeling histone chaperone)
- CTRG_04592 (transcription elongation factor DST1)
- SPT5 (transcription elongation factor)
- CDC68 (chromatin-remodeling protein)

Further genes annotated to more specific terms (1):
- CTRG_06067 (transcription elongation factor)
